# central glial substance

Organism: Homo sapiens
Source: Harmonizome dataset Allen Brain Atlas Adult Human Brain Tissue Gene Expression Profiles
Set type: tissue
Association: gene-tissue associations by differential expression of gene across tissues
Measurement: gene expression by microarray

High expression (1642):
CHST5, LRRC27, LRRC23, BBOF1, DENND2B, IFT81, ODAD4, GOLGA2P11, PCSK4, C20orf96, GLT8D1, ASXL2, FBF1, IFT70A, C19orf18, AZIN1, WDR19, FAR2P1, CFAP418, MOK, PLCD3, YBX2, ADGRD2, HOXA2, TYMP,
DNAAF11, UBALD2, ITGB3, ANKMY1, LOC390705, CFAP44, LRP2BP, GALNS, PRDM5, CDRT4, TEKT2, TEKT4, LIAT1, ALMS1, C19orf44, C2orf92, EWSR1, POLR3H, PCNX4, UBE3D, UBAP1L, CERS1, ODF2L, PAMR1, RFX2,
EFHC1, LRRC46, ODAD3, CCDC157, SPATS2L, TRDMT1, SPATA33, MST1P2, UNC119B, MAFIP, KIF4A, PTGDR, AK1, DDX5, POTEI, POTED, CSPP1, DPY19L2P4, LOC100287869, FAM90A12, SREK1IP1, MIR1915HG, MYCBPAP, GEMIN8, NXF5,
NXF2, PPP1R12B, CEP95, IFT54, DNAH1, FLNC, KIF19, WDR27, CPLANE1, NELFE, TCF7, TCF3, ANXA2R, CIRSR, PABPN1, FLACC1, CABIN1, CCDC191, CCDC136, SPATA6L, DENND6B, ZFAND3, MUC20, WWC1, HYDIN,
HIPK1, LMLN, RPGR, RUVBL1, KIF27, CCDC30, TTLL5, WDR90, GOLGA2P5, FLJ12825, PPP2R3B, SFMBT1, TMEM218, FBLN5, KCNRG, FAM86B1, PPP4R3A, RABL2A, RABL2B, LINC01001, CCDC141, ALMS1P1, NME5, NME9, KATNAL2,
THRAP3, CHEK2P2, DRC9, IQCK, DICER1-AS1, ARMH1, CASP9, SPACA9, IRAK1, PDLIM3, LRTOMT, SCO2, ATG9B, TTC21A, ANKRD26, JUND, LOC150519, ARFGAP2, CFAP70, CIMIP5, IFT140, ZMAT1, SRSF5, DZANK1, MECP2,
SPAG16, ERBB2, ZDHHC14, DPY19L2P3, RBBP4, CCDC15, CCDC17, BBS5, ARGLU1, CYP4F35P, POLR2C, TMEM234, TMEM231, LOC100132356, NHLRC4, LOC389765, ZNF23, CFAP46, BMS1P1, C6orf118, CHEK2, STPG2, STPG1, IGF1R, CNTRL,
SPA17, DUSP18, CYB5D1, BCO2, SERPING1, ARMC2, CEP89, CEP83, TTC23L, TRIM39, TMPRSS5, IQUB, C9orf43, FMO3, AKNA, IK, DNAAF1, CEP164, GBP5, CEP128, RPGRIP1L, NEK4, NEK11, COL22A1, ANKRD42,
PABIR3, FANK1, WWC2-AS2, IKZF4, VSIG10, TMEM254, AMZ2, NRG4, LINC01061, HEY2, ZNF664, IFT27, TCTN2, SPICE1, P3H2, IFT46, RAB36, LOC728613, NR2F1, DRC4, TNNI3, HKDC1, TVP23C, NSUN6, FAM161B,
DNAAF10, CDADC1, LRRC70, SUGT1P4-STRA6LP-CCDC180, DPY19L1P1, CDYL, MINDY4, DNAAF5, CFAP107, PIP5K1A, KATNA1, WFDC3, NAV2, PACRG, CRIPAK, NFIB, C11orf65, GAS2L2, TSNAXIP1, DEUP1, CIMIP2C, CHRFAM7A, TTC21B, DNAI2, SPAG8,
ZFHX2, HNRNPF, ENKD1, CENPK, EFCAB12, CEP162, VWA3A, METTL15, CIMIP6, RAD9A, SLC38A6, TTC8, RSPH14, KLKB1, EFCAB6, C22orf23, PPOX, CCDC13, RBM6, KATNIP, CLHC1, DNAJB13, GRAMD4, PARP14, LOC100134173,
IQCH, MYO1H, RPP38-DT, TMEM107, LRRC28, RP2, KY, VANGL2, WWC2, PIERCE1, CFAP69, SLC60A2, SP140, CHST6, COL16A1, MPHOSPH9, CFAP92, DDX6, CCDC146, NAT14, ENO4, FBXO36, LRRC37A3, ZNF19, HMGB3P22,
WDR35, MLF1, TOGARAM2, ZNF846, SCARNA17, ZNF516, HOXB3, DMD, PARD6G, CRB1, SNCAIP, DRC10, RIMKLB, ZC3H12C, ZMYND10, SLC25A35, CEP131, ANKS3, ZNF840P, SMO, SAPCD1, TP53INP1, ZNF334, STX17, HOXB6,
IFT20, C2orf81, CBY1, SNHG10, LRRC74BNL, CFAP263, ELF4, TEAD1, CACNG6, DPYSL3, NKAPP1, LSM14A, HAGHL, IQCE, PPP1R36, TMEM43, CCDC24, UBXN11, CCDC74A, TEKT4P2, RIIAD1, POLD3, PPP1R10, MEIS2, NUP153,
NPHP1, NRBP2, SLC25A29, SPMIP6, ZC2HC1C, CFAP221, SREK1, LOC401357, CFAP96, CD99, BBS9, FAM181B, TMEM123, RNF149, TTLL3, KNDC1, IFT38, PATZ1, NBPF3, ITIH4, APOBEC3D, LRMDA, DLEC1, DNALI1, CFAP251,
PARP12, TDRP, GOLGA2, SUPT20H, NXT2, SLC1A3, LOC100240735, ABITRAM, ANKFN1, TIPIN, C10orf53, PTPN21, AGBL2, GPR135, C15orf62, IGF2BP2, ZNF395, GTF2IRD2P1, DNAJC10, ACTMAP, AK9, EXT2, CATIP, PLAU, MDH1B,
PRR29, TRIM56, SSBP4, TBL1X, LOC730234, ARHGAP31, S1PR3, ZSCAN18, DCLK2, SIRT3, CCDC78, CEP41, HMGXB3, PFN4, CCNA2, ZBTB25, TEKT3, KIAA1671, AXDND1, GLI2, CLEC3B, STK11IP, ZNF20, CXCL12, ATP6AP1L,
HDAC1, ZNF268, CFAP73, B3GNT5, MST1, CFAP298, CPSF7, LINC00886, ANKS1A, FSIP1, KIF24, MSH5, ZNF683, TPM1, AGT, FHIP2B, LAP3, DNAH7, MAT2A, TRMT61A, ZHX2, MGC24103, OSCP1, CKS1BP6, SPATA18,
WDR54, BMP3, FLNB, CHST14, NEK10, PHF21B, TPPP3, SUMF2, DNAI4, TTC12, FAM124B, BBS4, DNAH12, SMG6, MAT1A, CCDC125, RBKS, LOC284412, ZNF473CR, DRC8, PBLD, CMTM3, DDR1, COL5A1, SLC16A5,
GAS2L1P2, TBL1Y, INTS3, ANKRD31, CRB2, MLC1, PSMC3IP, IFT70B, RIBC1, DRC1, GTPBP1, SIN3A, DOCK7, SP100, CCDC74B, ZNF731P, RPRD2, RFX1, NIBAN2, CCDC148, DCDC1, CFAP119, CFAP184, CMTM4, LCA5,
RSPH1, SCIN, MRAP, METRN, CASC15, CEP126, ATP2C2, CEACAM22P, WEE2-AS1, IKBKB, MRE11, ERI2, BCL2, INPP5D, STEEP1, TSGA10, GUCY2F, WFDC21P, JHY, ABHD1, RHPN1-AS1, TGFBR3, CFAP53, ANTXR2, SERPINI2,
KLHDC9, WDR49, MARCHF10, ANKRD54, ENOSF1, CCDC39, DNAI7, DRC12, RFX4, FAM86C1P, CLDN18, HSPBP1, NELFA, TSBP1, CKS1B, RIPOR3, PCED1B, TP53AIP1, DHRSX, DYNC2H1, SUN1, MTMR11, CDHR3, CXCL16, FAM228B,
CFAP61, PDCL3, KCNMB1, CFAP74, NFATC1, CABCOCO1, FBXW10B, LYPD1, LINC00174, PCDHGA3, HCG18, LRRC36, FBXO15, SUMO4, NES, NONO, IGFBP5, ST6GALNAC2, MRC2, SNHG28, CYP11A1, CNTN3, RCL1, TRIM66, LRRC45,
ZMYND12, ZMYND15, ERI1, RBM4B, IFT88, CGB5, HMGB1P16, AK8, CFTR, CARINH, TMEM138, PROSER3, TEX26, PARD3B, DNAAF8, ENKUR, CEP135, ZNF264, SAXO4, ERMARD, TTN, LSP1, FGD3, MTF1, CSMD3,
BCLAF1, COL5A3, DNAAF3, RASA3, CETN2, RUNX1, DZIP3, NECAP2, RSPH10B, DNAH10, SLC25A17, ULK4, RUFY1, SVOPL, KIF9, DRC2, MIR99AHG, RGMA, AGPAT3, LRIG3, SWSAP1, STXBP4, EVI5, DRC3, CPSF2,
PAXBP1, DNAJC25, CFAP206, DYNLT1, CFAP126, CRIP1, MYO5C, LENG8, CATSPERE, CCDC181, LINC00265, CFAP90, DNAH9, SNAPC1, GOLM2, DPY19L2P2, NUP37, CSNK1A1P1, IFT122, LCA5L, GLIS3, MEX3A, EMP2, DNTTIP1, PARP9,
TRPC6, ITGB4, SSRP1, ENTREP1, ZFP3, LRRC43, COQ7, PPIL6, PTPRF, SMAD2, ZNF217, CNOT1, LTBP1, STON1, ITPR2, FAM76A, CCDC171, JAKMIP2, FBXL2, TXNRD3, CLIP2, LINC00671, DNAH3, FOXJ1, DYNC2LI1,
OLFML2A, SAMD15, DRC11, TIGD4, SAXO6, APOM, SCAMP4, LOC644450, SLC12A7, PHF11, HDGF, UBXN10, MAP7D3, CEP57, RSAD2, TMEM237, ZBED1, DNAAF2, PDGFC, LZTFL1, SPEF2, PHKG1, INSL5, CAPS2, IRF2,
IFT172, LRRC34, MAML2, MOB3A, TC2N, STK33, ZNRF2P1, C1orf198, RNPEP, CCDC40, TGIF2, DYNLT5, AEBP1, PSENEN, SPATA24, VEZF1, CASC2, ZFP36L1, RNF32, VIM, DNAI3, ANKRD18DP, FSD1L, MTHFSD, TPTE,
BBS1, INTU, TRIM13, UBR5, SMOC1, KRTAP21-1, RAD51AP2, CIBAR2, SPATA6, GMPR, TACC2, GON4L, HHAT, HHIPL2, AGBL3, ANKFY1, RHOJ, HMGN3, CRLF1, MNS1, SLX4IP, USP43, USP24, MYCBP, CFAP47,
FLJ21408, IRAK1BP1, C6orf62, HNRNPL, WDR11, KIF15, SSR4P1, DNAAF4, SYNPO2, PRPF3, AK4, GNG5, ZNF396, PRSS45P, RBMX, CFAP91, FRMPD2, DNM1P46, DNAI1, SLC27A6, RPL32P3, RSPH3, NEDD1, ZNF548, HMGB1P1,
NSUN2, CFAP43, LOC729887, TMEM47, BNIP2, HMGB1, IKZF2, RSPH4A, CCDC81, EFHB, SSBP2, CFAP52, CA5B, CCDC138, SH3PXD2B, DNAH6, CFAP161, TMEM232, LOC100129034, PCDHGA12, MYOZ3, DDX54, CFAP299, KCNE1, DENND2A,
CEP290, WRN, FUBP3, RFX3, CCDC170, LOC100287049, PTGR2, MTMR3, RNF19A, CCDC121, TRIP6, ULK4P3, SBSPON, DNAH2, SANBR, EGFEM1P, IFI27L2, C5, ZNF84, PLEKHG4B, FANCF, POLR2J, ZNF606, CD36, COL6A2,
PPP1R16A, LOC339803, CATSPER3, ZNF214, IFI27L1, ITPRIPL2, ODAD1, RASSF9, COLQ, MEIG1, ZNF511, TDRD3, SLC6A16, FBXL3, MAPK15, SSC5D, HDAC7, GALC, LOC400684, CNPY4, MORN5, POU5F1, GLB1L, KDM3B, F11R,
VWA5B1, FAM216B, DYNLRB2, AK7, UVSSA, PDIA4, FBXL13, NAA40, IFT56, NOTCH2, HESX1, TTLL9, GALNT3, WDR31, ZNF646, C1orf56, AFDN, ARAP1, APH1B, LRRFIP2, ZNF70, RNF135, VCF2, GLB1L2, ACE2,
SELENON, IFT43, SAXO2, XPNPEP3, GATD1, CFAP20DC, PALMD, ZNF474, GOLGA8J, MYLK3, C16orf46, NID2, ARL13B, ITGB5, LRP5, ODF2, TCTN1, FLNA, THADA, TM9SF1, BIN3, LOC100049716, SETD4, ACCS, ACR,
MSX1, SLC41A1, VGLL4, TPM2, SOD3, WDR73, ABCC1, HEMK1, AQP4-AS1, MOSPD1, TCTN3, SYTL3, LOX, LRP6, SPAG6, GON7, GOLGA6L9, ERLIN2, MLLT1, RCBTB2, CCDC8, NBPF7P, GOLGA2P7, BMP6, AGBL5,
KIAA0825, FLJ38668, FBN1, FAM161A, RAB11FIP1, NIM1K, ROPN1L, PPP1R42, TTC4, DAW1, ECRG4, WWOX, FBXW10, MSI2, POFUT2, MFN1, BCL2L11, GOLGA6L5P, MDFIC, KCNJ13, CMTM6, CDKL3, MYOF, BMP2K, EPPK1,
ACYP1, ZNF404, C1orf226, POMT2, IQCN, TTC29, L3MBTL1, PXN, SOX2, GPATCH2, SEC61A1, CCDC89, DAP, CDNF, POU2AF3, C10orf105, ANKRD45, MSTN, SPATS1, C5AR1, BCL2L12, STX16, TUBB4B, PRKD2, CORO2B,
PHF5A, RGL3, MORN2, SOX9, TRIM8, FRMD3, KANSL1L, GOLIM4, MROH7, STK36, CICP22, TRIL, UCP2, LRRC3, ROR2, MYB, RGS22, ZNF462, ACADVL, COL1A2, ARHGAP18, DCP1B, RBM43, SMPD2, LRRC63,
TTC5, CCDC102A, IRF7, DARS1, WWTR1, BCAR3, TMEM243, GSDMD, LDLRAD2, PDCL3P4, CHD2, SPOUT1, ARID1A, ZNF407-AS1, MORN3, TEX9, EYA4, FAM74A1, INVS, STX2, ZBBX, UBQLNL, GDPD2, CFAP210, GPT2,
TMEM74, PLOD2, DCAKD, EZR, GOLGA8IP, TMBIM6, LRBA, LRRIQ1, CD109, CDK2AP1, XAGE3, CFAP58, EOLA2-DT, NFIA, FSTL1, RREB1, RSPH9, MAGEB2, RILPL2, NLRX1, ELP2, INPPL1, PIBF1, PFKFB3, LOC155060,
RBM41, ERICH6, C11orf16, PIH1D2, HK2, EPHX2, LOC100128108, NAT8B, FAM111A, TPPP2, H2AX, AKAP8, P4HA1, OGFOD2, SKAP2, ZNF658, ANG, DNAH5, FAT1, C1QTNF6, SPATA4, TNFRSF19, UBL3, SLC9B1P1, BMPR1B,
CAPS, B9D2, KAT6B, PCDHGA2, EHF, TLCD2, SS18, LPAR4, DLG5, HACL1, C1QTNF8, DPH6, TMEM150A, KIF6, LINC00632, SNX31, STK3, HS3ST3B1, BOC, SPRTN, DNAL1, PARS2, RUBCN, PRCP, SLC7A11,
ZCCHC9, WBP1L, LRRC66, SSC4D, SKP2, CAPSL, LAMA1, CFAP144P1, CCDC9B, CYP4F12, NOTCH1, IL20RA, YY1AP1, CFAP300, RAB40A, PLTP, GFAP, ZNRF2, PBXIP1, GOLGA1, STAM2, SP140L, SCARA3, TSTD3P, ZMYM3,
VSIG10L, ERAP2, RBM28, SOX30, PLEKHA4, ZNF195, HMG20B, NTN5, ANXA1, AFG1L, CHORDC1, KDM5A, CD72, EFCAB11, POLA1, CMSS1, PTAR1, TMEM67, ANKAR, PKD1L2, NFE2, SMAD5, CWC25, PHEX, ZNF100,
CCDC34, HEXA-AS1, PACRGL, DIS3L2, MMP14, TNFRSF1A, RNASE4, TXNIP, TRIM34, NSUN7, ADCY8, BBS12, NPIPA3, PBX2, WWC3, ZDHHC11, PON3, LINC00999, ENTPD7, CLXN, CYS1, RBL2, ZNF862, STRADA, GBP3,
GPANK1, CCDC14, ZNF432, CEP19, ZNFX1, LOC644422, GARIN1B, TBCEL, DNAAF19, ZNHIT2, NTN1, CD63, FER, NEK1, BBOX1, GSTM2, EID3, UHRF1, IL18, MRPS16, CNGA3, TTC14, WDR38, LRRC9, REST,
BTBD19, ZC3H14, PREX2, IFT52, JAM2, TGIF1, E2F7, PTPN14, FAS, MXRA8, EEF1AKMT3, PABPC1L, TDRD1, CSNK1D, URB1, FAM167A-AS1, BRD3, UBA5, AKAP13, RSRP1, CDK9, PLEKHA5, DYDC2, KCTD18, C14orf93,
NFATC2, LOC100240734, AGTRAP, LYRM2, TFPI, FZD3, LAMB2, ARL6IP6, IFT22, MIDN, CFAP157, ODAD2, LOC100128398, CIMAP3, CFAP276, BCL10, FBXO46, SLC24A1, LOC441124, CC2D2A, SP1, TCEA3, EFNB1, TRPS1, EVA1C,
NIPBL, ABRAXAS1, EPCIP-AS1, MUSK, CIB1, TRAM2, NEK9, C6orf52, TNFRSF11B, SEPHS1, C22orf15, IQGAP2, CEP43, FCF1, CRISPLD1, UCP3, DGLUCY, SSUH2, SRY, AQP1, GRAMD2A, C8orf34, LTO1, STMND1, DSE,
PNN, ZNF717, DRC5, ZBTB33, CCDC102B, LIPJ, TRIM22, ACAD11, NAF1, MYO7A, WASF2, XRRA1, FAM86B3P, TET2, LINC02907, ANKHD1-EIF4EBP3, HEATR5A, THAP6, ACACB, LYLDT1, DCDC2, FOLR1, MTG1, SPAG1, HMGB2,
LIMD1, LIG1, YAP1, LOC145837, SULT1C4, DPF2, IL17RD, MTM1, SAP30BP, CA3, FHAD1, WDR86-AS1, MAZ, LINC01249, EIF2D, NUP62CL, SALL1, AGBL1, BRCA1, SLC2A4RG, ATXN7L3B, NPIPA5, MAPDA, C9orf72, SLC66A3,
WEE1, SLC40A1, IL6R, APPL2, BRD2, SLC71A2, SP3, HEMK2, PYROXD2, SLC2A9, SLC25A21-AS1, SIRAL2, TMOD4, SETD3, TTC28, PERP, YBX3, KIAA0753, FPGT, CTNND1, NEBL-AS1, SCAF11, ITGB8, PDIA3P1, OSR2,
RGL2, NOXA1, STK40, G3BP1, ZNF471, EFHC2, UBN2, ZNF440, DNHD1, MTTP, ZCCHC14, PDIA3, ZNF660, ZNF295-AS1, DYRK3, GRAMD2B, BMPR1A, DRAM1, HSPBAP1, NXN, FTSJ3, ACSS3, ADAM20, NBR2, C11orf97,
TPTE2P3, NHSL3, FAM151B, CBX5, EFEMP1, HNMT, MAP3K8, USF2, SLC22A4, BBIP1, ABCC6, ZCWPW1, ZNF594, CCT6B, TXLNA, CRNDE, ARHGEF10, CST5, FBXW9, PRKX, FZD6, SLC9B1, LRRN1, MARCHF6, GRTP1,
FADS2, DDX60, METTL27, MOB1A, ELN, L3HYPDH, COL8A1, WDPCP, MYL5, LINC01347, ARHGAP4, ITPRID2, ZNF311, RDH5, C10orf67, ARB2A, TAS2R30, CEP250, HMGN1, STAU1, ID4, GNA13, DIRC1, MALAT1, KLF3-AS1,
TCF7L1, CPNE2, NOP9, IRF2BP2, TTLL4, OSGIN2, KCTD15, EHBP1L1, LMNA, RHPN2, ODC1, PSPH, ACTL6A, THOC1, LINC01002, PRTFDC1, FHL1, LOC254028, ZNF444, ZFP36L2, DHRS3, ARHGAP42, CHD6, SLC12A4, PLEKHA7,
SFRP4, FADS1, ZNF558, FLJ45079, NPHP3, TSLIG2, PODNL1, DHFR2, TRAM1, HORMAD2, SSPN, HEPH, ARHGEF40, RIPK2, DIAPH3, LRATD2, CLIC6, SLC2A10, GARIN1A, DYNC2I2, PLEKHG2, PROM1, RHOBTB1, RRH, LOC100294362,
UNC93B1, CCHCR1, SLC15A2, NDC1, MASP1, PHYKPL, RALGPS2, NPHP4, NMI, TBC1D32, STYXL1, MOB1B, CSRP2, WARS2, COL21A1, TASOR, HSPB8, BAZ1A, SMA4, IFT74, OXER1, NADK2, IMPDH2, TSPAN6, PHF21A,
RGS12, VWCE, AGPAT5, KHSRP, SWAP70, PALLD, ADAMTS9, BCDIN3D, CRLS1, LOXL3, UACA, JPH2, AKAP14, PGGT1B, ABHD15, CTNNA1, LEKR1, KLRA1P, MTHFD2L, TAF1, TBC1D22A, ZNF621, PPP4R1, PLEKHF2, PRPF40A,
MARVELD2, CYP39A1, EXOC5, BKGD, SORBS1, ARHGAP5, SPACA3, C9orf50, ZNF740, CARF, LPAR3, CLDN4, SGMS2, MATN2, ECM2, TRDN, ADIG, COLEC12, SON, PTBP1, TSKU, EXOSC3, UPF3A, ULK2, CEP97,
ACP6, UFL1, MLEC, CALR, DYNC2I1, RLN2, WBP1, ZNF135, INTS14, TSPAN3, PGM5, DHRS12, SLC30A1, INTS9, SYNE3, GASK1B, ETFBKMT, DST, TOR3A, ERAP1, ZNF572, TBC1D14, CASP6, MPDZ, ZNF607,
FCGRT, FAM229B, DAAM2, SERPINB6, YJU2B, SDC3, CCDC122, C1RL, PRMT2IP, SRGAP1, WDFY2, TAF1A, LOC728024, CCNT1, SLC38A3, DTNA, PPP4R3B, ENAH, NUP43, IFT80, PPIC, SFR1, SCPEP1, PROS1, SPG11,
GABPB2, DUSP14, KANK1, ALB, LOC730153, MARVELD1, CHST3, MACF1, GAL3ST4, SHQ1, COL1A1, SOX9-AS1, IRF9, FAM86C2P, CASP7, CCAR2, STON2, TPH1, CLEC2D, HIBCH, TRMO, DAG1, ELMOD3, AHSA2P, STAG3,
C7, HIPK3, SFSWAP, TOB1, EMP3, PHF8, MSN, TRIM45, HMGN2, LOC100190986, MIR100HG, POGLUT3, TAF1B, CD2, AUTS2, RAD51B, RHBDD1
